# Rohon-Beard neuron

Organism: Danio rerio
Source: ZFIN single-gene phenotypes, by affected structure or process
Aspect: zebrafish anatomy

Primary sensory neurons with cell bodies located in the dorsal spinal cord, that innervate the integument of the trunk and tail at early larval stages. The cutaneous axons of Rohon-Beard neurons display a broad spectrum of peripheral axon branching patterns.  Most Rohon-Beard neurons undergo apoptosis by 5dpf.

Genes whose perturbation gives this phenotype (71):
- ache (acetylcholinesterase (Yt blood group)): (dendrite decreased amount) ache<sb55/sb55> ZDB-PUB-020107-3; (dendrite decreased length) ache<sb55/sb55> ZDB-PUB-020107-3
- agrn (agrin): (axon decreased amount) WT + MO1-agrn ZDB-PUB-061205-2; (axon decreased length) WT + MO1-agrn ZDB-PUB-061205-2
- ambra1a (autophagy and beclin 1 regulator 1a): (mislocalised) WT + MO1-ambra1a ZDB-PUB-200423-6
- ambra1b (autophagy and beclin 1 regulator 1b): (mislocalised) WT + MO1-ambra1b ZDB-PUB-200423-6
- atp1a3a (ATPase Na+/K+ transporting subunit alpha 3a): (membrane potential) TU + MO1-atp1a3a ZDB-PUB-130222-21
- bmp2b (bone morphogenetic protein 2b): (decreased amount) bmp2b<ta72a/ta72a> ZDB-PUB-000309-37
- bmp7a (bone morphogenetic protein 7a): (decreased amount) bmp7a<ty68a/ty68a> ZDB-PUB-000309-37
- cbfb (core-binding factor subunit beta): (absent) cbfb<w128/w128> (AB) ZDB-PUB-170715-2; (decreased amount) cbfb<w128/w128> (AB) ZDB-PUB-170715-2; (absent) cbfb<w128/w128>; a129Tg (AB) ZDB-PUB-170715-2; 1 more
- cdh1 (cadherin 1, type 1, E-cadherin (epithelial)): (mislocalised) cdh1<rk3/rk3> ZDB-PUB-050523-7
- cdk10 (cyclin dependent kinase 10): (decreased amount) WT + MO1-cdk10 + MO4-tp53 ZDB-PUB-130816-36
- cdk5 (cyclin dependent kinase 5): (displaced to spinal cord axis) WT + MO1-cdk5 ZDB-PUB-120822-4
- cenpw (centromere protein W): (decreased branchiness) knu3Tg + MO2-cenpw ZDB-PUB-110816-18
- chrna1 (cholinergic receptor nicotinic alpha 1 subunit): (morphology) chrna1<b107/b107> (AB) ZDB-PUB-091023-70
- chrna2a (cholinergic receptor nicotinic alpha 2a subunit): (absent) EKW + MO2-chrna2a ZDB-PUB-140513-137
- clstn1 (calsyntenin 1): (filopodium decreased stability) clstn1<uw7/uw7> ZDB-PUB-170508-7; (filopodium decreased stability) AB + MO2-clstn1 ZDB-PUB-170508-7; (collateral sprouting decreased occurrence) AB + MO2-clstn1 ZDB-PUB-140712-16; 16 more
- dla (deltaA): (increased amount) dla<hi781Tg/hi781Tg> ZDB-PUB-091120-76
- dpysl2b (dihydropyrimidinase like 2b): (displaced to spinal cord axis) WT + MO3-dpysl2b ZDB-PUB-120822-4
- dpysl3 (dihydropyrimidinase like 3): (axon decreased amount) WT + MO1-dpysl3 ZDB-PUB-101201-20; (displaced to spinal cord axis) WT + MO1-dpysl3 ZDB-PUB-120822-4
- dyrk2 (dual specificity tyrosine phosphorylation regulated kinase 2): (displaced to spinal cord axis) WT + MO1-dyrk2 ZDB-PUB-120822-4
- erbb3b (erb-b2 receptor tyrosine kinase 3b): (decreased amount) erbb3b<st48/st48>; ue101Tg/ue101Tg; ue102Tg/ue102Tg ZDB-PUB-221118-4
- ext2 (exostosin glycosyltransferase 2): (axon mislocalized adaxially) ext2<to273b/to273b>; la203Tg; zf154Tg ZDB-PUB-120215-14; (axon subdermal) ext2<to273b/to273b>; la203Tg; zf154Tg ZDB-PUB-120215-14
- fam53b (family with sequence similarity 53 member B): (axon decreased branchiness) WT + MO3-fam53b ZDB-PUB-140429-6; (axon decreased length) WT + MO3-fam53b ZDB-PUB-140429-6
- fbxo5 (F-box protein 5): (decreased amount) fbxo5<x1/x1> ZDB-PUB-130514-1
- fignl1 (fidgetin like 1): (innervation decreased occurrence) WT + MO1-fignl1 ZDB-PUB-180315-3
- fmr1 (fragile X messenger ribonucleoprotein 1): (axon increased branchiness) WT + MO1-fmr1 + MO2-fmr1 ZDB-PUB-061031-11; (axon terminus increased amount) WT + MO1-fmr1 + MO2-fmr1 ZDB-PUB-061031-11
- gas7a (growth arrest specific 7a): (main axon decreased length) TU + MO2-gas7a ZDB-PUB-121102-19; (decreased amount) TU + MO2-gas7a ZDB-PUB-121102-19
- gemin2 (gem nuclear organelle associated protein 2): (decreased amount) AB + MO2-gemin2 ZDB-PUB-071125-4
- gli2a (GLI family zinc finger 2a): (morphology) gli2a<ty17a/ty17a> (AB) ZDB-PUB-091023-70
- gli2b (GLI family zinc finger 2b): (decreased amount) WT + MO1-gli2b ZDB-PUB-071210-37
- isl1a (ISL LIM homeobox 1a): (axon decreased amount) WT + MO4-isl1a ZDB-PUB-101201-20; (axon decreased amount) isl1a<rw436/rw436> ZDB-PUB-101201-20; (neuronal action potential process quality) sb4Tg + MO3-isl1a ZDB-PUB-140826-11; 5 more
- klc4 (kinesin light chain 4): (collateral sprouting decreased occurrence) klc4<uw314/uw314>; uw4Tg (AB) ZDB-PUB-221018-32; (axon lateral to Rohon-Beard neuron cell body) klc4<uw314/uw314>; uw4Tg (AB) ZDB-PUB-221018-32; (regulation of microtubule depolymerization decreased process quality) klc4<uw314/uw314> (AB) ZDB-PUB-221018-32; 8 more
- mdkb (midkine b): (decreased amount) AB + MO1-mdkb + MO2-mdkb ZDB-PUB-071210-34
- mecp2 (methyl CpG binding protein 2): (axon decreased length) WT + MO3-mecp2 ZDB-PUB-170404-4; (axon decreased branchiness) WT + MO3-mecp2 ZDB-PUB-170404-4
- mib1 (MIB E3 ubiquitin protein ligase 1): (increased amount) mib1<m178/m178> ZDB-PUB-030319-2; (axon guidance process quality) mib1<ta52b/ta52b> ZDB-PUB-990119-21
- nedd1 (NEDD1 gamma-tubulin ring complex targeting factor): (decreased amount) WT + MO1-nedd1 + MO2-nedd1 ZDB-PUB-100223-12
- neo1a (neogenin 1a): (decreased amount) WT + MO2-neo1a ZDB-PUB-040415-3
- neurog1 (neurogenin 1): (decreased amount) WT + MO4-neurog1 ZDB-PUB-140903-7
- notch1a (notch receptor 1a): (decreased amount) notch1a<b420/b420> (AB) ZDB-PUB-010813-2
- npc2.1 (NPC intracellular cholesterol transporter 2, tandem duplicate 1): (axon decreased amount) npc2.1<y536/y536> (EKW) ZDB-PUB-210317-6
- nrg1 (neuregulin 1): (decreased amount) ue101Tg/ue101Tg; ue102Tg/ue102Tg + CRISPR8-nrg1 ZDB-PUB-221118-4; (decreased amount) ue101Tg/ue101Tg; ue102Tg/ue102Tg + CRISPR6-nrg1 ZDB-PUB-221118-4
- pigk (phosphatidylinositol glycan anchor biosynthesis, class K): (decreased functionality) WT + MO2-pigk ZDB-PUB-150703-15; (voltage-gated sodium channel activity decreased process quality) WT + MO2-pigk ZDB-PUB-150703-15; (axon absent) pigk<tt261/tt261> ZDB-PUB-240621-12; 3 more
- pigu (phosphatidylinositol glycan anchor biosynthesis, class U): (voltage-gated sodium channel complex mislocalised) pigu<mi310/mi310>; rw011aTg ZDB-PUB-100420-35; (alive) pigu<mi310/mi310> ZDB-PUB-100420-35; (increased amount) pigu<mi310/mi310> ZDB-PUB-100420-35; 3 more
- pnx (posterior neuron-specific homeobox): (decreased amount) WT + MO1-pnx ZDB-PUB-030319-2
- prdm1a (PR domain containing 1a, with ZNF domain): (absent) prdm1a<m805/m805> ZDB-PUB-210817-10; (absent) prdm1a<m805/m805> ZDB-PUB-990824-13; (aplastic) prdm1a<m805/m805> ZDB-PUB-990824-13
- psen2 (presenilin 2): (axonal transport of mitochondrion decreased process quality) s1102tEt; s1999tTg + MO2-psen2 ZDB-PUB-230212-25
- psenen (presenilin enhancer, gamma-secretase subunit): (decreased amount) WT + MO1-psenen ZDB-PUB-060210-19
- ptprfa (protein tyrosine phosphatase receptor type Fa): (axon subdermal) la203Tg; zf154Tg + MO1-ptprfa + MO2-ptprfa ZDB-PUB-120215-14; (axon mislocalized adaxially) la203Tg; zf154Tg + MO1-ptprfa + MO2-ptprfa ZDB-PUB-120215-14
- ptprfb (protein tyrosine phosphatase receptor type Fb): (axon mislocalized adaxially) la203Tg; zf154Tg + MO2-ptprfb ZDB-PUB-120215-14; (axon subdermal) la203Tg; zf154Tg + MO2-ptprfb ZDB-PUB-120215-14
- racgap1 (Rac GTPase activating protein 1): (axon microtubule bundle disorganized) racgap1<ta52a/ta52a> ZDB-PUB-160625-7; (spinal sensory neuron axon guidance disrupted) racgap1<ta52a/ta52a> ZDB-PUB-160625-7; (axon disorganized) racgap1<ta52a/ta52a> ZDB-PUB-160625-7; 1 more
- rad21a (RAD21 cohesin complex component a): (decreased amount) rad21a<nz171/nz171> (AB) ZDB-PUB-070629-1
- rbpja (recombination signal binding protein for immunoglobulin kappa J region a): (increased amount) WT + MO3-rbpja ZDB-PUB-061116-11
- rbpjb (recombination signal binding protein for immunoglobulin kappa J region b): (increased amount) WT + MO1-rbpjb + MO2-rbpjb ZDB-PUB-061116-11
- rgs4 (regulator of G protein signaling 4): (axon decreased amount) TU + MO4-rgs4 ZDB-PUB-121016-35; (axon truncated) TU + MO4-rgs4 ZDB-PUB-121016-35
- rnf121 (ring finger protein 121): (action potential) rnf121<tm342/tm342> ZDB-PUB-150219-4; (voltage-gated sodium channel complex accumulation Rohon-Beard neuron Golgi apparatus) rnf121<tm342/tm342> ZDB-PUB-150219-4; (voltage-gated sodium channel complex accumulation Rohon-Beard neuron endoplasmic reticulum) rnf121<tm342/tm342> ZDB-PUB-150219-4
- runx1 (RUNX family transcription factor 1): (absent) runx1<hg1/hg1> ZDB-PUB-170715-2; (increased amount) runx1<hg1/hg1> ZDB-PUB-170715-2; (absent) runx1<hg1/hg1>; a129Tg ZDB-PUB-170715-2; 2 more
- runx3 (RUNX family transcription factor 3): (increased amount) runx3<w144/w144> (AB) ZDB-PUB-170715-2; (decreased amount) runx3<w144/w144>; a129Tg (AB) ZDB-PUB-170715-2; (decreased amount) runx3<w144/w144> (AB) ZDB-PUB-170715-2; 2 more
- scn1laa (sodium channel, voltage-gated, type I-like, alpha): (membrane potential) WT + MO1-scn1laa ZDB-PUB-050201-2
- scn8aa (sodium channel, voltage gated, type VIII, alpha subunit a): (increased life span) WT + MO1-scn8aa ZDB-PUB-060906-18; (present) WT + MO1-scn8aa ZDB-PUB-060906-18; (membrane potential) WT + MO1-scn8aa ZDB-PUB-050201-2; 2 more
- sema3d (sema domain, immunoglobulin domain (Ig), short basic domain, secreted, (semaphorin) 3D): (axon decreased amount) WT + MO2-sema3d ZDB-PUB-101201-20
- sf3b1 (splicing factor 3b, subunit 1): (decreased amount) sf3b1<b460/b460> ZDB-PUB-120510-6
- shank3a (SH3 and multiple ankyrin repeat domains 3a): (absent) nksaigff213aGt; nns14Tg + MO2-shank3a ZDB-PUB-150418-11; (decreased amount) nksaigff213aGt; nns14Tg + MO2-shank3a ZDB-PUB-150418-11
- slc16a2 (solute carrier family 16 member 2): (collateral sprouting decreased process quality) slc16a2<biu4/biu4> ZDB-PUB-140926-1; (has fewer parts of type Rohon-Beard neuron dendritic filopodium) slc16a2<biu4/biu4> ZDB-PUB-140926-1; (neuron projection decreased branchiness) slc16a2<biu4/biu4> ZDB-PUB-140926-1; 1 more
- smad5 (SMAD family member 5): (decreased amount) smad5<dtc24/+> ZDB-PUB-000309-37; (decreased amount) smad5<dtc24/dtc24> ZDB-PUB-991102-17
- smo (smoothened, frizzled class receptor): (morphology) smo<b641/b641> (AB) ZDB-PUB-091023-70
- ssbp3a (single stranded DNA binding protein 3a): (axon decreased amount) WIK + MO1-ssbp3a ZDB-PUB-101115-7
- tbxta (T-box transcription factor Ta): (increased amount) tbxta<tc41/tc41> ZDB-PUB-000309-37
- tmem59l (transmembrane protein 59-like): (axon decreased length) WT + MO1-tmem59l ZDB-PUB-140429-6; (axon decreased branchiness) WT + MO1-tmem59l ZDB-PUB-140429-6
- tou: (decreased functionality) tou<mi173/mi173>; rw0145Tg ZDB-PUB-100719-60
- tppp2 (tubulin polymerization-promoting protein family member 2): (axon decreased length) WT + MO1-tppp2 ZDB-PUB-140429-6; (axon decreased branchiness) WT + MO1-tppp2 ZDB-PUB-140429-6
- trarg1a (trafficking regulator of GLUT4 (SLC2A4) 1a (gene/pseudogene)): (axon microtubule bundle loose) WT + MO1-trarg1a ZDB-PUB-140429-6; (axon decreased length) WT + MO1-trarg1a ZDB-PUB-140429-6
- ttn.2 (titin, tandem duplicate 2): (morphology) ttn.2<uw3/uw3> (AB) ZDB-PUB-091023-70

Identifier: ZFA:0009150
Synonyms: RB neuron; Rohon-Beard cell; Rohon-Beard neurons
Parent terms: is a sensory neuron
